small RNA 2'-O-ribose methyltransferase activity
Bos taurus, Gene Ontology annotations

Catalysis of the transfer of a methyl group from S-adenosyl-L-methionine to the oxygen atom of a nucleoside residue in a small RNA molecule. Reaction: S-adenosyl-L-methionine + small RNA = S-adenosyl-L-homocysteine + small RNA containing a 3'-terminal 2'-O-methylnucleotide.

Identifier: GO:0090486
Synonyms: small RNA 2'-O-methyltransferase; small RNA 2'-O-methyltransferase activity
Parent terms: is a RNA 2'-O-methyltransferase activity
Aspect: molecular function
Evidence codes: IEA electronic annotation; ISS sequence or structural similarity

Genes annotated directly (2):
- HENMT1 (HEN methyltransferase 1): enables, IEA
- BCDIN3D (BCDIN3 domain containing RNA methyltransferase): enables, ISS
